Organism: Homo sapiens
Source: miEAA, NPInter precursor

microRNAs (1):
hsa-mir-196a-2

microRNA set: MIR181A2HG
